Kinase: STK32A (serine/threonine kinase 32A)
Species: Homo sapiens
Database: KEA3, ARCHS4.coexp library
Content: genes co-expressed with the kinase across public RNA-seq samples

Co-expressed genes (300):
NAV1, HAP1, ATAT1, TRPM1, MAGED4B, ZNF532, DPP6, SCG5, MMP17, CACNA1A, MAP2, S100B, LRRTM2, GDAP1L1, MYO16, TUBB2B, GPM6B, PPP2R2B, GET1, SLC22A17, HIP1R, CNTN4, ENO1P2, MAP3K13, MLLT11,
BEX4, UGT8, SYT11, RAMP1, MITF, DTNA, SLC7A14, TYRP1, CLU, PRAME, NEK4P2, PMEL, POU6F2, TPCN2, NCAM1, PNMA8A, GPHN, WSCD1, MAGI2, CACNB2, ARNT2, NT5DC3, MAP6, TNKS, MT3,
PDZD2, GRIA3, TSPAN7, ELAVL4, MEGF11, GAP43, HTRA1, ZNF713, ZBTB20, XKR4, CACNG5, MLANA, GPR137C, TSPAN10, CYSTM1, YWHAQP9, MTMR7, CADM1, MCF2L2, BCHE, TSC22D1, ETV5, ABCB5, RUFY3, CTNND2,
LSAMP, LGALS7B, OLIG2, TRIB2, FAM110B, SNTG1, SLC24A5, ZC2HC1A, ARHGEF9, NMTRQ-TTG12-1, NME7, KIF3A, SCD5, TMEM163, FAXC, TRO, CHL1, IGSF21, LRP4, NOVA1, SDR16C5, TMEM35A, FZD3, BEX2, ENO2,
RPL31P53, TMEM14A, SMOC1, STMN4, CABLES1, ST3GAL6, KIF5C, ATP6V0E2, DNER, GNG3, TBC1D16, CNTN1, PCDHGC3, VSTM2B, DIP2C, NLGN3, PCSK2, UNC80, BIRC7, CNTNAP5, FLG2, ARFGEF3, GNG4, SGCD, PRDM7,
GNG2, MYEF2, SHISA7, NREP, CCDC50, SCRG1, BCAN, SERINC1, NRCAM, FRG2DP, INA, SCG2, CA10, TERF2IP, ZKSCAN1, PLPPR1, MCF2L, JAKMIP2, APOD, CSMD3, ROBO1, CRMP1, FMN1, SCG3, UNC79,
KHDRBS3, MAGEH1, PTPRM, CCDC149, DOCK7, CITED1, MYO5A, EDNRB, OPCML, CXADR, DRAXIN, GPR37L1, VAT1, SGIP1, MTCL3, PLPPR4, STMN2, MAPK10, GPRC5B, TSPAN3, NFASC, ST3GAL5, TRMT9B, DPYSL5, SLC6A15,
CST3, GALR1, PCDH15, GALNT13, CDR1, GPNMB, SGCE, DGKG, ZNF462, CHGB, ADCY2, KIDINS220, GPR143, TTC3, FRG2HP, CRB1, NKAIN4, CDH19, RAB38, SLITRK3, RAB3C, SHC4, BRDTP1, ABCA5, REV3L,
CHCHD6, TRIM2, ZNF704, MYT1, SOX8, SLC6A1, SOX10, HMCN1, BAALC, CYGB, OLIG1, IGSF11, DCC, ATP13A4, DCT, PAK3, PTPRN2, ZSCAN30, KCNJ6, SEZ6L, TM4SF4, PTPRZ1, NOL4, ATCAY, ASXL3,
ETV1, CEP126, BSCL2, TTR, AHCYL2, BEX1, NTRK3, MORN4, ENPP7P4, MCOLN3, BTBD8, WSB1, LRRC4C, ANKS1B, CBX3P7, ARHGAP20, CDK2, STXBP1, ST18, CPT1C, TUBA1A, NEU4, HPS4, CD63, CTNNA2,
FXYD6, RAB3IP, KCNIP1, WFDC1, ADGRG1, OR4N4, SNX22, VSX1, GCG, PCDHA4, PGAP1, IGSF3, ASTN1, CLIP3, TAGLN3, RTN1, PLPP4, MAP1B, GSTA4, CSRNP3, TMEM236, C1QL2, PHYHIPL, PCDHA10, FOS,
FNBP1L, PPP1R9A, NLGN1, TNR, RIMS2, LZTS1, SLC45A2, QPCT, PCDH17, TFAP2A, SEMA5A, EPN2, LHFPL3, TBC1D7, CPE, TUBB3, NRG3, MMP16, ADGRL3, SOX6, DSCAM, ASB3, CADPS, CLASP2, ANGPTL7
